# DUBm complex

Organism: Candida albicans SC5314
Source: Gene Ontology annotations
Aspect: cellular component
Evidence codes: IBA biological aspect of ancestor

A protein complex that forms part of SAGA-type complexes SAGA and SLIK, and mediates deubiquitination of histone H2B. In S. cerevisiae, the DUBm consists of the proteins Ubp8p, Sgf11p, Sus1p, and Sgf73p.

Genes annotated directly (1):
- CAALFM_C307050WA (uncharacterized protein): part of, IBA

Identifier: GO:0071819
Synonyms: deubiquitinating module; deubiquitination module
Parent terms: is a nuclear protein-containing complex
